Organism: Gallus gallus
Source: Gene Ontology annotations
Aspect: molecular function
Evidence codes: IBA biological aspect of ancestor; IEA electronic annotation

Genes annotated directly (1):
- SMUG1 (single-strand-selective monofunctional uracil-DNA glycosylase 1): enables, IEA; IBA

GO term: single-strand selective uracil DNA N-glycosylase activity
Catalysis of the cleavage of the N-C1' glycosidic bond between the damaged DNA base and the deoxyribose sugar, releasing a free base and leaving an apyrimidinic (AP) site. Enzymes with this activity recognize and remove uracil bases present in single-stranded DNA.
Identifier: GO:0017065
Synonyms: single-strand selective monofunctional uracil-DNA glycosylase activity
Parent terms: is a uracil DNA N-glycosylase activity
